activin receptor activity
Mus musculus, Gene Ontology annotations

Combining with activin and transmitting the signal from one side of the membrane to the other to initiate a change in cell activity. Activin is one of two gonadal glycoproteins related to transforming growth factor beta.

Identifier: GO:0017002
Synonyms: activin-activated receptor activity
Parent terms: is a transmembrane receptor protein serine/threonine kinase activity
Child terms with annotated genes: activin receptor activity, type I (7); activin receptor activity, type II (3)
Aspect: molecular function
Evidence codes: IBA biological aspect of ancestor; IDA direct assay; IEA electronic annotation; ISO sequence orthology

Genes annotated directly (4):
- Acvr1b (activin A receptor, type 1B): contributes to, IEA; ISO | enables, ISO
- Acvr1c (activin A receptor, type IC): enables, ISO; IEA
- Acvr2a (activin receptor IIA): contributes to, IEA; ISO | enables, IDA PMID:8395525; IBA; ISO
- Acvr2b (activin receptor IIB): enables, IBA

Further genes annotated to more specific terms (5):
- Acvr1 (activin A receptor, type 1)
- Acvrl1 (activin A receptor, type II-like 1)
- Bmpr2 (bone morphogenetic protein receptor type 2)
- Tgfbr1 (transforming growth factor, beta receptor I)
- Tgfbr2 (transforming growth factor, beta receptor II)
